shikonin
Homo sapiens, Harmonizome dataset CTD Gene-Chemical Interactions

A naphthoquinone that has formula C16H16O5. (Chemical Entities of Biological Interest Ontology, CHEBI_81068)

Link: http://ctdbase.org/detail.go?type=chem&acc=C016101
Set type: chemical
Association: gene-chemical associations by manual literature curation
Measurement: association by literature curation

Genes (11):
AKT1, CCND1, CCNE1, CDKN1A, ITGB1, MAPK1, MAPK3, PARP1, PCNA, RIPK1, RIPK3
